TCP17 binding targets
Arabidopsis thaliana, Plant Cistrome DAP-seq (O'Malley et al. 2016)

Family: TCP
Product: TCP domain protein 17
GEO sample: GSM1925656
Assay: DAP-seq on native, methylated leaf genomic DNA
Peaks: 147
Target rule: peak summit from 1,000 bp upstream to 200 bp downstream of the gene start

Genes with a peak near their start (46):
AGP15, ARP4, AT1G05650, AT1G10585, AT1G60340, AT1G64140, AT1G64142, AT1G71210, AT2G01010, AT2G01023, AT2G10450, AT2G15280, AT3G01880, AT3G19070, AT3G41761, AT3G41979, AT3G58380, AT3G61826, AT3G62060, AT4G01130, AT4G01925, AT4G24170, AT4G31441, AT4G36420, AT5G05480,
AT5G09620, AT5G10340, AT5G37570, AT5G40050, AT5G40060, AT5G49138, AT5G56240, AT5G59020, EBS1, FBH3, FBS4, GBF2, GBF3, GTE2, RLP39, RLP42, SPL1, SPL12, SYN1, TIR1, TPR3
